# GOBP_SPINAL_CORD_DEVELOPMENT

Organism: Homo sapiens
Source: MSigDB 2026.2.Hs, GO biological process

spinal cord development

Members (55):
- ACTL6A (actin like 6A)
- ASCL1 (achaete-scute family bHLH transcription factor 1)
- BAG3 (BAG cochaperone 3)
- CHRD (chordin)
- DAAM2 (dishevelled associated activator of morphogenesis 2)
- DAB1 (DAB adaptor protein 1)
- DBX1 (developing brain homeobox 1)
- DCTN1 (dynactin subunit 1)
- DLL1 (delta like canonical Notch ligand 1)
- DLL4 (delta like canonical Notch ligand 4)
- DRAXIN (dorsal inhibitory axon guidance protein)
- EED (embryonic ectoderm development)
- FOXB1 (forkhead box B1)
- FOXN4 (forkhead box N4)
- GDNF (glial cell derived neurotrophic factor)
- GLI2 (GLI family zinc finger 2)
- GRIA1 (glutamate ionotropic receptor AMPA type subunit 1)
- IFT122 (intraflagellar transport 122)
- ISL1 (ISL LIM homeobox 1)
- LHX1 (LIM homeobox 1)
- LHX5 (LIM homeobox 5)
- LMO4 (LIM domain only 4)
- LOXL3 (lysyl oxidase like 3)
- LRP8 (LDL receptor related protein 8)
- MDGA1 (MAM domain containing glycosylphosphatidylinositol anchor 1)
- MDGA2 (MAM domain containing glycosylphosphatidylinositol anchor 2)
- MNX1 (motor neuron and pancreas homeobox 1)
- MPST (mercaptopyruvate sulfurtransferase)
- NEFL (neurofilament light chain)
- NEUROG3 (neurogenin 3)
- NF1 (neurofibromin 1)
- NOTCH1 (notch receptor 1)
- NPFF (neuropeptide FF-amide peptide precursor)
- PAX6 (paired box 6)
- PKD1 (polycystin 1, transient receptor potential channel interacting)
- PKD2 (polycystin 2, transient receptor potential cation channel)
- PLXDC1 (plexin domain containing 1)
- PROX1 (prospero homeobox 1)
- PTBP2 (polypyrimidine tract binding protein 2)
- RELN (reelin)
- SERTM2 (serine rich and transmembrane domain containing 2)
- SLIT1 (slit guidance ligand 1)
- SMO (smoothened, frizzled class receptor)
- SOX11 (SRY-box transcription factor 11)
- SOX12 (SRY-box transcription factor 12)
- SOX13 (SRY-box transcription factor 13)
- SOX4 (SRY-box transcription factor 4)
- SOX6 (SRY-box transcription factor 6)
- SRD5A1 (steroid 5 alpha-reductase 1)
- TBX20 (T-box transcription factor 20)
- VIT (vitrin)
- VSTM5 (V-set and transmembrane domain containing 5)
- ZC4H2 (zinc finger C4H2-type containing)
- ZIC1 (Zic family zinc finger 1)
- ZPR1 (ZPR1 zinc finger)

Exact source: GO:0021510
